Transcription factor: POU4F2 (POU class 4 homeobox 2)
Organism: Homo sapiens
Source: TFLink, small- and large-scale evidence (part 2 of 2)

Targets, continued:
HNRNPDL, DCUN1D3, ZNF699, WARS2, NME1, IL5, MINAR2, PPP6R3, PPAT, PRRG2, RPL26, MEIOSIN, PRKCH, AP2A1, RPS11, CFAP54, NMNAT1, PPM1H, RWDD4, HNRNPA3, ZCCHC2, HDAC7, GABARAPL2, NEK3, PPRC1,
CLCN7, GAK, KIF2A, MAP1LC3B, PLCH1, ACAT1, PIK3CB, WIPF2, GOLPH3L, TRIM28, MUC1, GRN, RPIA, H2BC15, SUSD4, BRWD3, MATCAP1, ARF6, SAXO4, ARL1, ELOF1, CREB3, TMCC1, KIF27, PES1,
PSMD1, CDCA5, MSANTD3, WASHC5, POU4F2, LRR1, RAD51AP1, SAXO1, ZBTB26, RBM48, RFX2, TXLNG, RBBP5, CMTR1, INTS9, C12orf43, TSPO, SAR1A, BCR, CENPV, RRAGA, PTGES3, ZNF862, CXXC4, ABCD3,
H3C1, UCHL3, KLF5, ZNF740, IRX5, WIPI1, C11orf91, KMT2A, HS3ST3B1, FGF22, SPHK2, GHITM, RAB34, NADSYN1, CEP152, TPRA1, PSMD12, RORB, NLRP14, ABI2, OSCP1, TIMM9, UGGT2, TTC1, WDR87,
PAAT, GRHL2, HEY2, RPL32, H2BC4, LAPTM4A, BAZ1B, RNFT2, VPS33A, RIIAD1, ORC3, GIPC1, CNTROB, ZNF212, PIK3CA, HESX1, DERL1, SNAP23, ADCK5, SASS6, XPA, PROZ, PWP1, FLYWCH2, DFFB,
FANCD2, LRPPRC, ATG9A, PRMT5, C1QTNF2, AURKB, CPSF4, ZNF8, MDH1, ZNF324, ZC2HC1A, YPEL2, VDAC3, ANKRD45, POLR2I, POLR1F, PHC3, FAS, SVOP, COA5, C18orf32, HECTD1, C6orf118, PRMT2, BCL6,
ZCWPW2, NR2E3, EEF1G, NDUFA12, SETX, PRPF4, FNBP4, SETDB2, PJVK, CDK13, GLT8D2, USP1, MCMBP, MYD88, BUB3, LRRC59, AFG2A, VPS45, TARBP2, MASTL, MAIP1, PWWP2A, IL12A, TMEM43, ULBP1,
MPC1, RETSAT, DDX19B, HAVCR2, TPMT, PEX11A, CCDC163, ASXL1, POU3F3, RAD9A, NRL, TDG, TFRC, MAPK1IP1L, JARID2, CLDND1, TMX3, KLHL27, ELF2, CCDC107, HASPIN, PRPF3, SACS, KMT2D, MFAP3,
CCDC192, DCP1A, OR5D13, ATPAF2, CKLF-CMTM1, TOP1, DYNLL1, GOLGB1, UQCR10, CANX, IFT20, NFKBIB, BICRAL, TDRD3, IPO13, GPR108, LRRC28, NXT1, YME1L1, WDR44, TTC27, BYSL, BMPR1B, GPR37, VIRMA,
C2CD2, CTDNEP1, POLA1, CNOT12, SLC27A6, PHOSPHO1, LYSMD3, BAG1, TP53, ING2, PPP6R2, CAAP1, GLIPR1L1, SRGAP1, TMEM141, ZCCHC7, STAT3, VPS35L, SNRNP25, SLC16A13, DNAJC10, ACLY, UBXN7, SMAD5, SEMA4C,
NR2C2, CCDC102B, LGMN, DYNC2LI1, WDR17, MPND, YEATS4, BNIP3L, TTC14, RBM14, LRRC57, ZNF226, MEGF8, AHCY, TMEM97, FRAS1, PKNOX1, ZNF804A, MIPOL1, NRDC, TCF7L1, DEPP1, HACL1, CDCA8, ZNF324B,
THAP9, GPC2, CMPK1, C1orf52, U2AF1L4, POGLUT2, FAM219A, PTPRG, TXN2, FBXO28, ETV1, RPLP0, NARS2, PDCD6, ZNF181, ROBO1, CDHR3, KDM1B, METTL1, LYPD6, NOB1, TMEM218, SCHIP1, TRIP10, DDX46,
PEX13, PIBF1, KIF6, FBL, HSPBAP1, MEAK7, NF2, CAMTA1, MTARC2, SEC22B, MAGI1, CDK11A, NAE1, ZBTB41, WDR19, DDIT4, TPCN2, CDADC1, RALGAPA1, MRPS21, ZNF687, GNPTAB, HSPA5, SLC2A4, THSD8,
RABIF, ETFA, FBXL9P, UBR1, MUSTN1, PSMD8, SNX8, PABPN1, BABAM1, MAD2L1BP, TMEM74B, NCOA2, CEP104, SLC35E1, ATP2B1, USP8, UBE2L5, CCDC18, RPAP3, ZBTB35, PPM1D, PCCB, KLHL26, TRUB1, PXMP2,
CTCF, SNRPB, HMGB1, VEZT, XXYLT1, NOC3L, ZNF285, KCTD5, SUCNR1, GMNN, SNRPD1, TMEM14B, CLIC4, IQCH, UBQLN4, AAMDC, COPG1, COQ10A, SUGCT, SLC25A19, PPCDC, AQR, APAF1, PI4K2A, G6PC3,
PCP4, CENPQ, EID1, UGDH, MAP3K5, SLC6A16, ASF1B, HPS5, CNTNAP2, UBE2M, RRAGC, NAA20, COG6, RPSA, PPP1R3D, ZBTB49, ZNF25, TGDS, SEPSECS, RFC3, CCDC117, KHDRBS1, MVK, PNO1, ZFPM1,
MPRIP, PHIP, MADCAM1, REV3L, TXNL1, MECR, EFCAB7, RAB5IF, SLC17A4, RAF1, MPZL3, ZNF440, PAF1, EGLN2, DOCK4, C7orf57, PRRT2, WDR55, CWC27, TSNAX-DISC1, NFXL1, PDCD2, AMBRA1, DVL3, AKIRIN2,
CCN2, PLEKHM3, SNX17, GUCY2C, ASF1A, SNX13, WDR89, TREX1, PCSK5, RNF25, LIN28A, SOX7, EEPD1, TFE3, CETN3, ZNF878, ATAD3B, CDC7, NUP43, SUGT1, AGFG2, GHDC, PGLS, ZNF57, PDE12,
TEAD2, RPS21, HDHD2, TKFC, GNA13, CHD8, PINLYP, REXO2, ANKRD34A, TRIM24, RALGAPB, CASC3, SERINC5, FABP7, ATG13, PRKACB, TTL, DHX57, CENPW, FASTKD4, NLGN1, ZER1, B3GAT3, EXOSC1, PCDHGA9,
BIVM-ERCC5, USPL1, TRMT6, RBX1, OTUD3, GSK3A, DCTN6, DNAJB1, CTNNBIP1, IL6ST, BFSP1, PTPN9, EIF4G2, MVB12B, PRDM4, ISL1, POC1B-GALNT4, ATG7, ATXN2, C22orf46P, ABCC5, KMT2B, SALL4, CCDC150, PHTF1,
DET1, HERC5, HACE1, ORAI2, SMARCC1, POLDIP3, NUSAP1, FKBP14, AXL, C1orf50, SRRT, VPS13A, APIP, RAPGEF6, WBP1L, SCML1, NOL10, CREM, ABCB10, ZBTB4, CEP55, BORCS8, NDUFAB1, GDF1, CCPG1,
MROH1, EXTL1, TTC7A, BBS12, ENOX2, THSD7A, DNAJB9, DPYSL2, PHF23, PANX1, IRAK1BP1, OSBPL11, NUMA1, H2AC21, TGFBR2, ATG2A, DCC, RTCB, IFT122, RBM28, RPTOR, GSR, PELI3, C12orf42, CYB5D1,
SUPV3L1, ARMC6, SLC25A25, SERAC1, THAP12, GLUD1, ZNF253, KLHDC3, SSX2IP, AMACR, DDX3X, PBX3, DDX50, B9D1, KDM6A, PCGF6, GORAB, CA13, NIPA2, SLC25A42, PJA2, SMNDC1, ZNF184, LLGL1, NDUFV3,
PDHB, PLS1, MAP2K7, CCDC124, PSMB4, CREB3L2, COX6A1, CCP110, SERP1, ARHGAP1, GLCCI1, ERP29, ESYT1, CFAP300, SFPQ, AHSA1, UTP23, KHDRBS2, HABP4, SKIC3, GOT1, ZFAND3, FOXN2, WDR53, EXOSC6,
COPRS, CRPPA, PEDS1, SLC38A4, KPNA5, UBE2A, SEC14L5, INKA2, UBALD2, ZFP14, DDI2, FAM89B, FGFR1OP2, RBM4, MYG1, MAEA, AGTPBP1, ZSCAN12, ABHD17B, NAPA, F13A1, NLN, ECT2, WDTC1, FMO5,
SARS2, PUS7, WDR3, ZNF709, KIZ, GFOD2, SYT6, ITPR1, CFAP52, CHD1, GPR21, ZNF503, ZNF277, DENR, CLK1, PDE3A, CDC5L, PPP2R2D, ZNF865, HM13, PPP2R5E, SLFN12, ESF1, ZNF341, CRLS1,
AP5S1, FAM216B, SMIM15, DLG2, SNRPA1, HAPSTR1, TM9SF2, CASP12, DNAJC25, NQO1, VNN1, IL15, LDLR, SPART, GPRC5B, TMA7, SMC4, DHX38, MVD, TSPAN19, KIAA0825, MGST3, GRHPR, FZD5, NDUFB5,
AMN1, ARFIP1, SLC71A1, PSMC1, FBXO36, ARL8B, NOP53, STK32B, HTD2, PRKDC, TIMD4, PRADC1, SAV1, ARL6IP1, PHPT1, ZNF331, WDR4, CENPL, CHLSN, FBXO31, AFTPH, FAM174B, PDXP, INPP5K, SLC24A1,
IVNS1ABP, MORN2, SH3GL1, ERP44, KCTD3, WDR73, DNAH7, CLEC4A, MEF2B, COMMD6, OR6C1, HIGD2B, TSN, TTC16, ABHD10, SPICE1, CENPH, MCM5, TMEM175, FNDC9, FAM237A, DDX42, GFM2, USP35, ATP5MC1,
DHTKD1, ZNF132, ENDOG, ZNF454, IKZF5, ZNF793, PRDX3, SLC39A1, GVQW3, HIF1A, EPC1, COG2, DAO, ANKRD1, IGSF9, ZNF189, TOR2A, GIGYF2, NBEA, ADAM23, YIPF2, CHUK, SPRYD4, CIAO3, EPS8,
TASP1, RASSF2, ZNF18, MRPS31, GID8, TSEN2, PIF1, BTAF1, MED8, YWHAG, GEMIN8, SFT2D3, FAM117A, ITGB8, AP4B1, ANP32E, ATXN2L, GNAI3, SLC25A30, RNF220, ZNF568, RFWD3, NBL1, AKT2, SMPDL3A,
ANKRD50, CCAR2, MEPCE, RGS12, ZFPM2, COLGALT2, TNFAIP1, FAM91A1, CYB5B, THYN1, RRAS, RAB28, CCNB1, TMEM18, IPPK, SP4, KNTC1, DHX36, SPRY2, IRS2, TMEM192, GID4, RPS15, NOSIP, ADGRB3,
FAT4, GNA12, ZCCHC17, ACOX1, SMG7, MARK3, SLC35F5, ZNF283, MRPS15, ELL, PELI2, COA6, ZNF460, UQCC1, ADAM28, PFDN2, KCTD20, ZNF770, NUP98, BCKDHB, AJAP1, TEX51, PTGR3, EBAG9, TMEM14A,
WDR37, RCC1, NCOA5, ABT1, EML4, DOHH, LUC7L3, IGLV10-54, CFAP418, TIMM13, ZBTB17, RABL3, N4BP2, SLC17A5, SLC30A9, RPS19BP1, CEP85, POGLUT1, CRAMP1, RSBN1, GPAA1, KLRG1, GPR52, RELL2, ORMDL2,
FHIP1B, LRRC8A, FBF1, BDH2, NEDD8, CRYL1, TMEM106C, RPP38, CYC1, TTI2, BPNT2, TRAPPC1, DYNLT1, COG7, FBXO21, MYPOP, CCDC81, GTF2E2, ZNF781, BACE1, EHHADH, DAPK3, NOLC1, NAA50, RAB10,
RIMBP2, PIN1, DYNC2I1, ZNF497, HNRNPM, AGPAT4, POLA2, RIMOC1, TEX261, POLG2, ERCC6L2, PCBP2, ARMC1, DKK2, BCAS2, CNOT2, FAR1, CSPP1, NF1, RPL36AL, SRPRA, PIGN, ZNF304, ZFYVE21, ANK2,
KCTD21, ELF1, SAE1, HNRNPC, PILRB, ATP4B, INO80B, RRP7A, BNIP2, ELOC, ARL5B, MRPL55, PA2G4, CBX1, CNOT9, SAP18, ERLIN2, NLGN2, MEX3A, ZBTB20, DDX51, PIK3C3, ACTR5, KPNB1, CDV3,
PXN, AKAP13, HIGD2A, HSPA13, TRDV2, MTRNR2L1, SLC25A44, ATP6V0D1, MTUS1, ATAD2B, ASAH1, STXBP5, CHMP5, DIS3, NKAIN2, PDHA2, DCTN5, NAA15, TBC1D4, ENTPD5, DYRK3, MAPK8IP3, POFUT2, ARAF, GAST,
VAMP8, GLI1, MED9, TRHR, NOL9, SETD5, TRIB1, GLO1, NUP58, MMACHC, QRICH1, ZNF649, MED17, SCGB2B2, ATP5MF-PTCD1, DYNC2I2, ZMYM5, KCTD9, RAB8A, GMFB, TBC1D7, FIGN, ULK4, SCAPER, LONP2,
ANAPC16, RPL13A, AP4M1, NCOA3, ZFYVE1, GPR141, TMEM139, BLOC1S5-TXNDC5, HNRNPA1, GON4L, SMIM26, SOWAHC, RAC3, SYS1-DBNDD2, CENPO, PXDNL, POMT1, NECTIN2, TRPC4, AVPI1, RELL1, MAP4K1, AFDN, ZNF627, SLC25A18,
VPS50, SOAT1, GNPDA2, TRIM7, AP5M1, CLCN2, SLC39A3, EIF4A1, SUPT5H, H2AC4, DCAF15, ZNF235, KATNAL1, FAM174A, ZRANB3, GRIPAP1, LRRC46, PSMB1, ZNF670-ZNF695, EXOC4, STT3B, XRRA1, ISY1, MIB1, TAOK1,
IRF2, ALG9, WDSUB1, TIMM8B, CELF6, SLC35E4, RTCA, CEP126, UTP18, ZNF350, ZMYND12, SIRT6, ENO4, SMPD3, NCAM1, HELZ, TAF11, AGO1, TSLIG1, ZNF441, OR51D1, HDGF, IDE, FAM53C, TMX4,
MTHFSD, MCM4, MTFR2, TMEM41B, FAM133A, ST6GALNAC1, CCDC32, ZC3H13, SYNE2, COPS2, PLCB4, SRP14, C1orf159, DLX2, GRK4, ZNF106, ADPRS, C19orf44, PER1, CATSPERD, SPDL1, AARS1, ADAR, INSM1, ISCU,
ADAMDEC1, PARP3, TBC1D12, PIM2, HROB, NSL1, LGI2, TAS1R3, CDC40, BORA, DENND5A, IQCB1, CHRNA1, SH3BGR, CAPRIN2, LYAR, CD320, PCNX3, CFAP99, BUD13, CHRNA2, APBB3, RNPS1, PLEKHG5, SYMPK,
ZSWIM9, H2AC25, PNPLA7, NPB, CYP39A1, CDS1, ANKUB1, RPL24, UBXN2A, BORCS5, EPM2AIP1, GLRA3, ATP8B2, ITGB4, EMSY, RPGRIP1L, PPA2, GLRX, SRRM5, EDEM2, ECE2, RAB11B, COPA, TMEM267, NUFIP2,
ZNF843, SLIRP, SART1, ING3, MFN2, HIGD1A, NUP160, COX18, FLVCR2, POLR2D, C22orf23, BBS7, OTUD5, KCNH1, FAAP20, FAM133B, SSU72, L3MBTL2, TAF6, APEX2, OTUD6B, ALDH18A1, SREBF2, KIF20B, OGFOD3,
CUL3, ZFYVE19, ABRAXAS2, MSH2, KHSRP, POLR3K, TOP3A, TSPYL1, AZIN2, METTL23, MINDY2, NBPF1, CPB1, DPYSL3, PSMD5, TTLL6, RBM17, TCFL5, CHAF1A, SLC25A12, AARS2, LETM1, EXOC1L, ZNF287, NUBP2,
COX17, NUP214, RPA2, ASB13, NUDT9, TOP1MT, ZNHIT6, DMAC2L, TPX2, SRSF11, TAGLN3, PSMA2, ING4, SACM1L, AIFM3, CCNB2, MAF, SMARCC2, UGP2, MYT1L, MOK, ERMN, NPHP4, METTL16, ATP6V1G1,
RNF126, SPTLC1, GET3, PSAT1, DDRGK1, KPNA1, RNF139, TACO1, PARL, GEMIN2, EIF2B4, PPP1R3F, PTEN, METTL25, UBR2, PTBP1, LZIC, VPS11, PSTK, FANCL, RANGRF, STAP2, PDAP1, SF3B3, GLTPD2,
SLC35B3, USP37, HEXIM1, UBXN4, CWC15, TUSC2, DDX47, ZBED8, B3GALT5, IVD, MTCH2, TMEM259, AIF1L, AFF1, PPIG, ADHFE1, TSSC4, ANKIB1, CCDC15, SNRPG, ERCC8, LRRC47, TCP1, TUBD1, GLUL,
LMLN, GTF3C5, UQCRC2, BRAP, SQLE, PIGG, RPRD1A, TSLIG3B, PTPN1, ASB7, UBE2N, PRP4K, MBLAC2, TOP2A, NKTR, SCAF11, RAB3A, DNM2, PCDH17, LRIF1, EMC4, DPM1, CHCHD1, PSCA, TRMT10C,
TPGS2, CCNB1IP1, PTCD2, UPF2, CISD1, DMWD, ARL6IP6, TTC32, MRPL22, GCDH, PUM3, PNISR, KLHDC10, CHSY3, NR2F1, BAP1, LATS1, SPEM2, ABCF2, EXOC5, DRG1, ZNF439, DZIP1, SP2, UNC5B,
DESI1, RAVER1, IMMP1L, C6orf120, OSBPL3, NDUFA8, NDST4, WASF1, STON1, ERG28, COMMD1, FBXW11, ZNF239, STMN4, POLD1, TMPRSS11A, SPG7, EML2, RPL22L1, PXT1, MGRN1, HSPE1-MOB4, RPS10-NUDT3, ARHGAP9, ZC3H14,
TXNDC16, UBR4, THAP1, SLC44A3, GIPC2, HYDIN, SUPT16H, AK2, UXS1, UPF3A, PCM1, CFAP69, COPB2, OS9, CEP192, FEM1A, TROAP, STAM2, ZNF329, DCXR, ATAD2, CLIP3, DIXDC1, RBSN, FAHD2A,
ZMIZ1, GPATCH2L, CWF19L1, BCKDHA, DACT2, ZNF175, VPS13B, PPP1R9B, ZNF646, GALNT4, PEDS1-UBE2V1, LAS1L, MRPL10, NCK1, FNDC3B, TSR2, E2F3, CERS1, SNX30, CHURC1-FNTB, NFU1, TMEM126A, DBP, DIPK2A, TMEM128,
TMEM161A, LOC112694756, TRIM46, CDKN2C, GBF1, EPHA7, ZNF354B, YIPF4, ZNF791, SEPTIN10, TTLL13, TIMM29, BNIP1, MUC15, FBXL19, LIX1, ZNF764, VPS8, ZFP1, ZFPL1, UBL7, SLC31A1, ZDHHC16, ACBD3, SLC44A1,
POLK, GLG1, DHRS2, CD274, SEMA4F, RECQL5, ABHD14A-ACY1, RFC2, TTC9, ESRRA, PALB2, BRSK2, ADGRL3, GPATCH11, SEC24C, CDKAL1, OGDH, MRTO4, RALGAPA2, CRY1, YTHDF1, C4orf46, DNAJC19, FADS2, NPAT,
LRMDA, UTP25, SLC60A2, RABGEF1, SEC61B, WDR11, ZFP82, FANCA, CDC37L1, KPNA4, KLHL11, KMT5C, TMEM62, EPG5, COXFA4, DCUN1D4, ZNF416, INAFM2, DNAJC3, ATP6V1A, CEP57L1, ACD, PFN3, RMDN1, INIP,
CEP162, AFG1L, PPP2R1A, PTPRO, ZSWIM6, PROSER3, TMEM230, EFNA5, DHX34, FBXO43, ZFP91-CNTF, AP1S1, CARNMT1, NLRC5, YWHAB, HIBADH, SEMA5A, NICOL1, LARP4B, SP3, MDM2, TCTN2, MAP3K11, ARHGAP24, OSBP,
NDNF, H2AC6, PIK3R2, NAP1L3, PARPBP, C1orf74, ZFAT, PPP1R12B, ZDHHC20, SIPA1L1, C2CD3, ZNF408, NDFIP1, RALY, AFF4, CPSF3, TCP11L1, PDCD11, SNRNP40, ATF2, TMEM263, EAF2, WASL, C9orf72, KREMEN2,
SCAMP1, CEP89, EIF1AD, ZNF77, MFAP1, RAB36, POLR2A, RNASE4, PIAS4, FNIP1, TNFSF14, MEIS2, CCDC28A, ADAM17, TRAPPC11, LRRC74B, TRPC1, IRGQ, KRR1, SPCS3, SDHA, ZNF891, SLC49A4, ACTR3, CHIC2,
ANO5, PDE9A, CCDC184, ANGPT1, PTPN6, WDR90, ZHX1-C8orf76, CCDC25, PNMA8A, BRK1, ARG2, SOX1, EHD3, MYLK, ATP13A4, NPPC, TRAM1L1, ANKRA2, SRRM2, NLE1, PITRM1, LRRTM3, MAP3K7, IRF2BPL, DNAJC5G,
MAPRE3, MFAP5, ZNF610, PRPF38A, GRPEL1, NIF3L1, CDH6, PHYH, HAUS3, CLEC12A, SNRPN, SPRED1, DNAJA2, ITK, DNAAF11, TSPAN10, NUMB, NFYC, BLACE, CNOT4, FAM199X, GRB2, WRNIP1, CYB5R4, PTTG1IP,
RBM18, MRPS14, RELCH, SPAG17, CLTCL1, LPCAT4, KNOP1, HPF1, EEF1B2, ZNF91, FNTB, CAPRIN1, ACTMAP, APEX1, TBL1X, RPAP2, ZNF564, XPOT, LARP7, ODAD1, SPG11, SGTA, ZCCHC9, DONSON, OXA1L,
CDCA2, GLT6D1, TNNC2, BTBD3, DFFA, CKAP2, MCM3AP, ILRUN, PIGBOS1, KDM4D, DCP1B, CLDN16, GALR2, CIAO2A, RFXANK, NUTF2, NT5C, ALKBH4, FEZ1, CKLF, PCDH18, PRPF19, CEP68, MRPL21, E2F6,
UBA2, SDHB, MRPS35, ADO, DNAAF9, FCHSD2, CLASP1, ST3GAL2, DGUOK, GOLGA2, FHL2, HBP1, PGD, CENPU, FAM149B1, ZNF527, DCBLD2, NRBF2, MTMR12, CLPS, FCHO1, ENOPH1, ZNF766, USP42, SIDT2,
SOS1, SCRN3, GSK3B, EEF1AKMT4-ECE2, EPHA3, HAUS5, BCL2L1, HSPA14, KLF6, ROMO1, ZNF93, ETFDH, ARGLU1, RBBP4, ARPC5L, SAMHD1, FAM227A, MAP3K9, LIAT1, OCSTAMP, ZNF514, ZNF81, LTAP1, PTMS, WHRN,
UBXN6, MRPS10, MYCBP2, PHAF1, FUBP3, FAM204A, STK32C, KLHL23, KLF10, DCLRE1C, CEP120, LMTK2, CCDC174, STX2, MED4, KIF3A, WDR35, GOLGA7, HNRNPUL2-BSCL2, SAMM50, GOLPH3, RPL9, DTL, KLHL24, DENND2B,
P3H1, ZNF589, SLX4IP, SF3B6, TFCP2, DNAJB5, PRXL2A, FOXK2, ZNF227, DSE, ZNF32, CBLL1, USP4, RSRP1, EXOSC5, TMEM106B, TYW3, TRAPPC4, RAD23A, PTCD1, ZSCAN29, UBE3B, ITSN1, WDR31, VANGL2,
SERTAD1, RPF2, TRAK2, SUPT3H, CDC27, CBX3, NLK, STOML1, RNF20, BCAR3, PELP1, PRMT3, RBM15B, MTRF1L, APTX, TBCD, USP14, MRPS9, FBXL14, KANSL1L, XRCC4, GUCY1B1, BTBD10, RAB11FIP2, ZNF471,
PPIP5K2, SHC3, ZNF747, CCDC186, SEC24A, SLC12A6, TRAF6, TRAM1, TMTC4, GIPR, KCNE2, TMEM183A, YAE1, CNOT1, NUP133, MTX1, KRT10-AS1, MARK1, PRR14L, ESD, ZNF837, NDUFB7, OTUD7B, RPL7L1, FRYL,
ANKRD23, KYAT3, SNU13, TESK2, NDUFB6, C9orf85, EXD2, WDR45, TRMT2A, TAB1, RC3H2, LIMK2, CCT6A, ETNK1, UQCRB, STK4, CAPN14, TP53BP1, DMAP1, OR10G9, TRMT11, CELSR3, LARP1B, VAPB, ZNF84,
PLAG1, EIF5A, ZNF823, USP44, ANAPC15, FAM117B, GUK1, C11orf65, ZCCHC4, MZF1, TMEM45A, ZNF558, STIL, MRPL20, PSME3IP1, EML6, SH3RF2, PPP2R5D, MARCHF8, ABCF3, VPS36, GNPNAT1, PCDH9, ZNF207, NDUFB9,
MCPH1, GRK6, MED20, POLR1A, SYF2, CNOT6, PECR, CCDC178, ZNF879, LDLRAD4, JKAMP, HMGXB4, POLR2E, CDIP1, SYP, TMPRSS5, C19orf38, MAPKAPK5, NCEH1, COX20, CZIB, SLC25A53, GET1, TIMM10, SNX1,
ACTL6A, RIC8B, FAM184A, CLTC, ALG3, KDSR, SLC3A2, ZSCAN30, STYXL2, ZNF599, CNDP2, URM1, MAGOH, CNTN1, MRPL17, WDHD1, MS4A15, GYG1, FAM227B, HNRNPA0, TM2D3, NHLRC3, LIG4, ADRA1A, IFT140,
PDCL3, ANKRD11, UQCR11, SLC8B1, ZC3H7A, GFPT1, ZNF165, COPE, C16orf90, C4orf33, CREBL2, STRAP, DHRS3, EIF4ENIF1, SMARCA5, CHRM3, RPAIN, MRPL44, DCAF5, NDUFS8, MCEE, TRIM8, TEX26, CATSPERG, PITPNC1,
NUBP1, DARS2, WDR12, CEP57, AKIRIN1, TOMM7, NEK4, ADNP, SNAP29, RRP9, OGG1, AP2S1, ANKRD26, NSUN3, ART3, RAB20, NT5C3B, ARMC8, CPS1, TMEM242, REL, FABP3, ODR4, U2AF2, TAC3,
PLEKHG2, ALDH3A1, NDUFAF5, FLVCR1, FANCI, RDH11, MPHOSPH6, SMC3, RHEBL1, TOPBP1, NEURL3, RTRAF, WDR75, MS4A13, SPG21, NUDT15, POM121L2, RAPH1, UBE2G1, BEND3, ATP5MG, TRMO, DPP4, APOLD1, MYH10,
CPEB3, MAPK1, LRRTM2, GOPC, CREG1, ZGRF1, ACTR2, MTG2, CAPZA1, EID2B, PRSS35, MOB1B, TMEM208, SLC30A6, PSMC4, TMED1, ETAA1, RAD21, GPHN, BOLA1, PUSL1, TAF1D, ATR, ERAP1, TLE4,
WFDC5, ADSL, IFT70A, MTR, SAP30, PTPN13, HADH, SETDB1, ZBTB3, MRS2, UBE2Q1, SGO1, CEMP1, NSMCE4A, IFT27, HCFC2, SNX18, PRPS1, SND1, HEBP2, ZSWIM2, GATAD2A, CMC1, MAPDA, SFXN2,
MAP2K4, SPRING, ZNF470, CDH20, SLC2A8, IKZF2, MBD2, TAF1B, MYO18A, DUSP18, NOC4L, GLRB, ZW10, DPY19L4, MBD5, MED30, GDF5-AS1, IGSF6, ENY2, TMEM170B, SLC37A2, PTCH2, FOXD1, SEC61A2, SYDE2,
FAAP24, KIAA1586, ADAMTS17, CREB1, MTF2, HPS6, DRC3, CBY1, MTFR1, PDRG1, SIGLEC9, BLM, EIF4H, SLC51B, GPR137C, GTPBP8, RRP15, HEATR5B, PKN2, ZBTB5, STMN1, RCL1, LPXN, SPC24, FBXO16,
NEDD8-MDP1, RPS3A, ZNF17, CBLB, YIPF5, FAF1, VPS26B, ANAPC5, LARS1, ARSK, HNRNPAB, ACTN4, ZNF625-ZNF20, LNPEP, SHMT1, LCORL, UBE2Z, RAG1, FLRT3, DDX25, FGFR2, ZC3H15, NEK10, POLRMT, YKT6,
ABCA7, CKAP2L, CCDC66, NELFA, PKIB, LTV1, TMEM169, KAT5, CCNYL1, STX7, CKAP5, DEXI, C7orf33, LRRC8D, KIN, LSM4, ATP6V1B2, SOX5, PREPL, CBX6, SDR39U1, POC1A, KBTBD8, CITED1, FYN,
ZNF79, FMNL2, VMA22, VPS25, RAB1A, MAP3K13, UTP3, ZNF682, DCAF7, ABCB8, RNF34, KBTBD6, TOPORS, MRPL54, PURG, BLCAP, PRRC2B, LRP12, DLL3, MTERF1, ITCH, MTERF4, CGGBP1, EPDR1, MAP1A,
LIN7C, TMEM250, NUP155, DYNAP, MORN4, THAP11, PAICS, PACSIN2, TDP1, FRMD1, RIGI, CPLANE1, GAPVD1, RHOB, RPS14, DRAM2, BAZ2A, ZNF576, PIH1D1, ETF1, PIERCE2, CEP83, MSANTD2, SESN2, RNF215,
PTCD3, REPS1, NFYA, MTOR, PRKCI, SHC2, ZNF675, ATF7IP, ZC3H10, KDM5C, FZD1, TXNDC11, HAT1, CYB5A, ST20, ARRDC4, OSER1, MAP2K2, GNB2, GTF2A1, DNAJA1, ABHD13, RUNX1T1, RO60, RDH10,
MPI, PUDP, RBM27, NDUFV1, C5orf34, R3HDM1, CEBPZOS, SBK1, CARS2, PEX3, NDUFC2-KCTD14, ZGPAT, CLCN5, GTF3C2, SMIM14, PCID2, MTRFR, CLOCK, SWT1, POP7, HSD17B14, SDHAF4, INTS15, BTN2A2, PARD6A,
FAM177B, TMEM223, WDR54, DYNC1I2, TCERG1, TUBB4B, NUDT3, ATXN3, NSG2, SIRT5, RTL10, NCAPH2, FBXO22, HEPACAM2, IL1RAP, RPL34, PGAP2, CAMLG, FKBP3, FOXA3, CRISPLD1, USP5, TMEM44, PRPF38B, DACT3,
MFGE8, INTS5, ZNF721, DNAJC16, TMEFF2, NFX1, NDUFS7, HYCC1, INPP5B, NAA35, ZDHHC6, MRTFA, ZNF117, BORCS7-ASMT, ENPP3, FASTKD5, CHMP2B, ZNF622, TRIM52, WDR27, C14orf119, CREB5, RPS13, CYP27C1, NSUN6,
ATP6V1C1, FAM110A, SRP19, WDR7, DECR1, BTG1, LMBR1, SGSM2, DENND6A, PALS1, ZNF586, ZCWPW1, SHOC2, ZNF585A, HTT, DHX9, TCTA, PLGRKT, MED23, TMEM256, CA14, STAT2, INO80B-WBP1, CTR9, LRRC40,
ACP2, RNF141, MAP3K12, KIF2C, PGAM1, TTC38, SRP9, GAREM1, EXOC1, AKR1D1, IFT172, SIKE1, SPACA5, VGLL3, FKBP15, BMF, ADD1, LMOD1, EIF3A, USP54, TNFRSF21, CEP78, YJU2B, ATL3, TSLIG3A,
CYB5D2, N4BP2L2, ASB16, RANGAP1, IFT52, MRPL50, C2CD5, WNK3, ANKS3, TICRR, CHCT1, LSM10, BMS1, SNW1, KXD1, RPL35A, VNN2, DTD1, TMEM247, PROSER1, PHKG2, ID4, AHCYL2, ZNF787, EEA1,
KLK6, SLC22A4, MRPS23, LSM8, PRSS38, JAG2, ZFAND6, BRD10, COX8A, APLP2, IKZF4, KRTAP19-3, TFB1M, NME9, TRAPPC5, GRPEL2, SLC4A1AP, ATP5IF1, FAM193A, KIF14, MLLT3, AQP9, ZFP91, BLK, ZNF592,
DNAJC30, DPH6, EMG1, DIP2B, RELB, NECAP2, STYX, SFR1, SRP68, CARINH, ZNF410, PPP2R3C, TBCEL, CTC1, TESK1, HARS2, UMPS, TOR1B, CYTH1, CIAO1, PCDH1, OR5B2, GYS1, LRP2, SNRPC,
PIAS1, JTB, DCTN3, ENOX1, VPS33B, GAR1, FBXW2, AOPEP, HSDL2, TARS1, PSMD9, ZFAND5, IQGAP1, SLC26A2, ACAD8, SIRT1, CDC73, EIF2B3, MIEF2, CCNG1, ZNF567, PHTF2, ASCC2, PTPN4, PHB1,
SELENOF, SOCS5, WSB1, KRAS, CRADD, MED28, GAS2L3, C2orf15, MED21, PRTG, TRA2A, PACC1, NECTIN1, KRABD5, MTFP1, RNF138, TRMT13, TYW2, TMEM127, HYCC2, PTPRZ1, RPRD1B, SLAIN2, CAPN11, EZH1,
HMGA2, SMIM12, ZNF20, SPATA2, PASK, XRCC6, AKAP8L, METTL15, KAT2B, ZNF302, PNPLA8, FERRY3, UTRN, SEC22A, RPUSD4, MRPS17, LRCH4, DTWD1, PLPPR5, AXIN2, RBM12, DUSP12, TNFRSF19, METTL13, PIN4,
HNRNPUL2, B9D2, LIN52, ZZZ3, NUP54, PYCARD, GLIS3, ZNF615, DCAF1, RNF8, LAX1, DNAJC24, WDR49, ACVR2B, FXR2, ZNF790, RUBCN, HILPDA, MRPL36, NUCKS1, RTL5, SIK2, VSIG10, SH3GL3, CEP85L,
EIF1, STX16, LRRC4, CDCA3, FAM220A, CENPK, CHST12, PRSS12, PTPN23, ZNF202, SKA2, BCDIN3D, FSTL5, FLII, OTULIN, DNAJB13, CLVS2, ALKBH2, TTBK2, POP5, LRRC41, RHOT1, RITA1, USP28, MAFA,
HCFC1R1, NCBP2, MBD3, MKRN3, TIMM10B, PPP2R2A, EXOC8, HSF2BP, NOP58, CIC, IRF2BP2, BBX, CNPY2, TMEM69, RFX4, DDX54, TUT1, CTNNA3, GFER, SMU1, TPCN1, LRCH3, RSU1, STARD5, AKAP1,
DNALI1, FIS1, SCAI, NKX2-2, SIX5, WDR77, RPS8, EPHB4, INPP4A, HMBOX1
